Set: NON RARE IN EUROPE: Exfoliation syndrome ORPHA:529819
Species: Homo sapiens
Database: Enrichr library Orphanet Augmented 2021
Set type: genes associated with a disease
Resource: http://www.orphadata.org/

Genes (101):
ADAMTS12, ADAMTS15, ADAMTS7, ADAMTSL1, AFAP1, AMOTL2, ANTXR1, ARSI, BGN, CCN1, CCN2, CDH11, CHPF, CKAP4, COL12A1, COL13A1, COL16A1, COL1A1, COL1A2, COL3A1, COL4A1, COL4A2, COL5A1, COL5A2, COL6A1,
COL6A2, CPZ, CREB3L1, CRIP2, DKK3, EDNRA, EFEMP1, EFEMP2, EPHA2, EXT1, FBLIM1, FBLN2, FBN1, FKBP10, FKBP9, FLNC, FRMD6, FSTL1, GLI2, GLI3, GPC1, GPX8, IGFBP3, IGFBP5, IGFBP6,
KIRREL1, LAMB2, LOX, LOXL1, LOXL2, LRRC15, LTBP2, MFAP2, MFGE8, MMP2, MRC2, MRGPRF, MXRA5, MXRA8, NFATC4, NGF, NTN4, OSR1, P3H3, P3H4, PALLD, PARVA, PCDH18, PCOLCE, POSTN,
PRRX2, PTK7, PXDN, RAB11FIP5, RGMB, SCARA3, SCARF2, SERPINH1, SH3BP4, SNAI2, SNX7, SRPX, SRPX2, SYDE1, TAGLN, TEAD2, TEAD3, TNC, TPBG, TPM1, TPM2, TSPAN9, TWIST2, VASN, VEGFC,
YAP1
